Organism: Homo sapiens
Source: Harmonizome dataset CTD Gene-Chemical Interactions
Set type: chemical
Association: gene-chemical associations by manual literature curation
Measurement: association by literature curation

Genes (13):
GDNF, SLC22A2, BAX, DRD1, NGF, CDKN1A, NFKB1, RELA, KCNA5, KCNMA1, DRD2, TP53, MSH2

Gene list: Pergolide
A diamine that is ergoline in which the beta-hydrogen at position 8 is replaced by a (methylthio)methyl group and the hydrogen attached to the piperidine nitrogen (position 6) is replaced by a propyl group. A dopamine D2 receptor agonist which also has D1 and D2 agonist properties, it is used as the mesylate salt in the management of Parkinson's disease, although it was withdrawn from the U.S. and Canadian markets in 2007 due to an increased risk of cardiac valve dysfunction. (Chemical Entities of Biological Interest Ontology, CHEBI_63617)
Link: http://ctdbase.org/detail.go?type=chem&acc=D010479
